Organism: Homo sapiens
Source: Rat Genome Database disease ontology annotations
Evidence codes: IAGP association of genotype and phenotype; ISS sequence or structural similarity

Genes annotated directly (4):
- PIK3CA (phosphatidylinositol-4,5-bisphosphate 3-kinase catalytic subunit alpha): IAGP from ClinVar PMID:15016963; IAGP from ClinVar PMID:15647370; IAGP from ClinVar PMID:15930273; 17 more
- PTEN (phosphatase and tensin homolog): IAGP from ClinVar; IAGP from ClinVar PMID:10468583; IAGP from ClinVar PMID:10555148; 10 more
- SDHB (succinate dehydrogenase complex iron sulfur subunit B): IAGP from ClinVar PMID:17376234; IAGP from ClinVar PMID:25694510; IAGP from ClinVar PMID:25741868
- SDHD (succinate dehydrogenase complex subunit D): IAGP from ClinVar PMID:25741868

Further genes annotated to more specific terms (5):
KLLN, EGFR, AKT1, FGFR2, SEC23B

Disease: Cowden syndrome
A hamartoma syndrome characterized by multiple noncancerous, tumor-like growths (hamartomas) and an increased risk of certain forms of cancer, especially breast, thyroid and endometrium.
Identifier: DOID:6457
Synonyms: CD; cerebellum dysplastic gangliocytoma; cerebellum dysplastic gangliocytomas; Cowden's disease; Cowden's syndrome; Cowden disease
Parent terms: is a hamartoma syndrome
Child terms with annotated genes: Cowden syndrome 1 (5); Cowden syndrome 4 (2); Cowden syndrome 5 (1); Cowden syndrome 6 (1); Cowden syndrome 7 (1); Cowden-Like Syndrome (1)
